Organism: Homo sapiens
Source: Harmonizome dataset DisGeNET Gene-Disease Associations
Set type: disease
Association: gene-disease associations curated from genetic association studies
Measurement: genetic association by data aggregation from genome-wide association and other genetic association studies

Genes (83):
- ABCB1 (ATP binding cassette subfamily B member 1)
- ADRA2A (adrenoceptor alpha 2A)
- AKT1 (AKT serine/threonine kinase 1)
- ALB (albumin)
- ALG13 (ALG13 UDP-N-acetylglucosaminyltransferase subunit)
- ANKRD11 (ankyrin repeat domain 11)
- ARID1B (AT-rich interaction domain 1B)
- ASXL3 (ASXL transcriptional regulator 3)
- AUTS2 (activator of transcription and developmental regulator AUTS2)
- BDNF (brain derived neurotrophic factor)
- CDKL5 (cyclin dependent kinase like 5)
- CERT1 (ceramide transporter 1)
- CHD2 (chromodomain helicase DNA binding protein 2)
- CHRM1 (cholinergic receptor muscarinic 1)
- CHRM2 (cholinergic receptor muscarinic 2)
- CNTNAP2 (contactin associated protein 2)
- DDX3X (DEAD-box helicase 3 X-linked)
- DNM1 (dynamin 1)
- DYRK1A (dual specificity tyrosine phosphorylation regulated kinase 1A)
- EEF1A2 (eukaryotic translation elongation factor 1 alpha 2)
- ERN1 (endoplasmic reticulum to nucleus signaling 1)
- FLNA (filamin A)
- FOLR1 (folate receptor alpha)
- FOS (Fos proto-oncogene, AP-1 transcription factor subunit)
- FOSB (FosB proto-oncogene, AP-1 transcription factor subunit)
- FOXG1 (forkhead box G1)
- GABRB2 (gamma-aminobutyric acid type A receptor subunit beta2)
- GABRB3 (gamma-aminobutyric acid type A receptor subunit beta3)
- GFAP (glial fibrillary acidic protein)
- GNAO1 (G protein subunit alpha o1)
- GPX1 (glutathione peroxidase 1)
- GRIN2A (glutamate ionotropic receptor NMDA type subunit 2A)
- GRIN2B (glutamate ionotropic receptor NMDA type subunit 2B)
- GRM1 (glutamate metabotropic receptor 1)
- HCN1 (hyperpolarization activated cyclic nucleotide gated potassium channel 1)
- HNRNPU (heterogeneous nuclear ribonucleoprotein U)
- ILK (integrin linked kinase)
- IQSEC2 (IQ motif and Sec7 domain ArfGEF 2)
- KCNAB2 (potassium voltage-gated channel subfamily A regulatory beta subunit 2)
- KCNH1 (potassium voltage-gated channel subfamily H member 1)
- KCNQ2 (potassium voltage-gated channel subfamily Q member 2)
- L2HGDH (L-2-hydroxyglutarate dehydrogenase)
- MECP2 (methyl-CpG binding protein 2)
- MEF2C (myocyte enhancer factor 2C)
- NEXMIF (neurite extension and migration factor)
- NPY (neuropeptide Y)
- NPY2R (neuropeptide Y receptor Y2)
- OPRD1 (opioid receptor delta 1)
- OPRM1 (opioid receptor mu 1)
- P2RX2 (purinergic receptor P2X 2)
- P2RX4 (purinergic receptor P2X 4)
- PCDH19 (protocadherin 19)
- POLG (DNA polymerase gamma, catalytic subunit)
- POMC (proopiomelanocortin)
- PURA (purine rich element binding protein A)
- RAB39B (RAB39B, member RAS oncogene family)
- SCN1A (sodium voltage-gated channel alpha subunit 1)
- SCN2A (sodium voltage-gated channel alpha subunit 2)
- SCN8A (sodium voltage-gated channel alpha subunit 8)
- SELENOW (selenoprotein W)
- SLC12A2 (solute carrier family 12 member 2)
- SLC12A5 (solute carrier family 12 member 5)
- SLC1A1 (solute carrier family 1 member 1)
- SLC1A2 (solute carrier family 1 member 2)
- SLC1A3 (solute carrier family 1 member 3)
- SLC4A10 (solute carrier family 4 member 10)
- SLC6A1 (solute carrier family 6 member 1)
- SLCO1A2 (solute carrier organic anion transporter family member 1A2)
- SMC1A (structural maintenance of chromosomes 1A)
- SNAP25 (synaptosome associated protein 25)
- SPARCL1 (SPARC like 1)
- STAMBP (STAM binding protein)
- STX1B (syntaxin 1B)
- STXBP1 (syntaxin binding protein 1)
- SYNGAP1 (synaptic Ras GTPase activating protein 1)
- TGFB1 (transforming growth factor beta 1)
- TSC1 (TSC complex subunit 1)
- TSC2 (TSC complex subunit 2)
- TXNRD1 (thioredoxin reductase 1)
- UBE3A (ubiquitin protein ligase E3A)
- VDAC1 (voltage dependent anion channel 1)
- VDAC2 (voltage dependent anion channel 2)
- WDR45 (WD repeat domain 45)

Gene set: Awakening Epilepsy
Link: https://www.disgenet.org/browser/0/1/0/C0751111
